Set: CASK
Organism: Homo sapiens
Source: Harmonizome dataset PhosphoSitePlus Substrates of Kinases
Set type: kinase
Association: substrate-kinase associations from low-throughput or high-throughput phosphoproteomics data
Measurement: association by data aggregation
calcium/calmodulin-dependent serine protein kinase (MAGUK family). This gene encodes a calcium/calmodulin-dependent serine protein kinase. The encoded protein is a MAGUK (membrane-associated guanylate kinase) protein family member. These proteins are scaffold proteins and the encoded protein is located at synapses in the brain. Mutations in this gene are associated with FG syndrome 4, mental retardation and microcephaly with pontine and cerebellar hypoplasia, and a form of X-linked mental retardation. Multiple transcript variants encoding different isoforms have been found for this gene.[provided by RefSeq, Mar 2010] (NCBI Entrez Gene Database, 8573)
Link: http://www.ncbi.nlm.nih.gov/gene/8573

Genes (2):
CASK NRXN1
